mitochondrial respirasome assembly
Canis lupus familiaris, Gene Ontology annotations

The aggregation, arrangement and bonding together of respiratory enzyme complexes I, III and IV of the mitochondrial inner membrane to form a large supercomplex.

Identifier: GO:0097250
Synonyms: mitochondrial respiratory chain supercomplex assembly; mitochondrial respiratory supercomplex assembly
Parent terms: is a mitochondrion organization; is a mitochondrial respiratory chain complex assembly
Aspect: biological process
Evidence codes: IBA biological aspect of ancestor; IEA electronic annotation; ISS sequence or structural similarity

Genes annotated directly (1):
- COX7A1 (cytochrome c oxidase subunit 7A1): involved in, IEA; ISS

Genes annotated directly: involved in, IEA (8):
A0A8I3MLJ4 A0A8I3NPM4 A0A8I3PDM7 COX7A2 COX7A2L LOC119863903 MTLN RAB5IF

Genes annotated directly: involved in, IBA; IEA (7):
A0A8I3NJ75, A0A8I3MRG3, A0A8I3P1Q5, LOC119878191, HIGD2A, HIGD1C, HIGD1B
